Organism: Rattus norvegicus
Source: Alliance of Genome Resources disease annotations
Evidence codes: IEA electronic annotation

Associated genes (1):
- Hmx1 (H6 family homeobox 1): implicated via orthology, IEA based on HMX1 (Hsa), Hmx1 (Mmu)

Disease: oculoauricular syndrome
A syndrome characterized by microcornea, microphthalmia, anterior-segment dysgenesis, cataract, coloboma of various parts of the eye, abnormalities of the retinal pigment epithelium, and rod-cone dystrophy and a particular cleft ear lobule.
Identifier: DOID:0060482
Synonyms: HMX1-RELATED CONDITION; microphthalmia, microcornea, anterior segment dysgenesis, cataract, ocular coloboma, retinal pigment epithelium abnormalities, rod-cone dystrophy, and anomalies of the external ear; OCACS; SCHORDERET-MUNIER-FRANCESCHETTI SYNDROME
Parent terms: is a syndrome; is a Eye Abnormalities
